Organism: Homo sapiens
Source: Harmonizome dataset GeneSigDB Published Gene Signatures
Set type: PubMedID
Association: gene-PubMedID associations by PubMedID of publication reporting gene signature
Measurement: association by data aggregation

Genes (20):
COX4I1 HSP90AA1 RPL8 TBXT SPRYD7 DPPA5 TKT SGCE PTER ATP5F1B HPRT1 TUBB HNRNPK RPLP1 RPS28 MKI67 SSR2 SCMH1 HSPA8 AURKB

Set: 19134196-Figure1
Study: PMID:19134196
Link: http://genesigdb.org/genesigdb/signaturedetail.jsp?signatureId=19134196-Figure1
